Gene list: GATA6-AS1
Species: Homo sapiens
Database: Enrichr library lncHUB lncRNA Co-Expression
Set type: genes whose expression correlates most with the named gene across public RNA-seq samples
Resource: https://amp.pharm.mssm.edu/lnchub/

Genes (100):
CDC42EP1, MPST, SLC35D2, TST, DGAT1, CCL15, HSD17B11, SPACA4, NR1I2, MTMR11, TSPAN8, CYB5B, FOXA2, GKN2, MGAT4B, TMEM238, FOXA3, OSBPL7, VIL1, PTPRH, VSIG2, ADAP1, KLC4, MYRF, PGA4,
ACSS2, CTSE, CMTM8, BCL2L15, CYP3A5, GMDS, CLDN18, CBLIF, CDX2, EPS8L3, PDX1, LLGL2, AKR7A3, ANXA10, MYO1A, IL17RE, HNF4A, PKP2, HDHD3, TMEM45B, FDX1, LGALS4, MOGAT3, CAPN5, ANKRD40CL,
ZFPM1, PGA3, CYP2S1, BNIP5, SIMC1, FGFR4, SULT1B1, GPR35, IL22RA1, EBP, CYP21A2, GHRL, HSPE1, EFNA2, GATA6, VILL, PIP5K1B, ATP4A, CDH17, KCNE2, MISP, RFLNA, COX19, HNF1A, ATP4B,
PGA5, HSPE1-MOB4, KCNQ1, LRRC66, TMEM238L, PHETA1, XK, CYSTM1, MST1R, ANKS4B, FHIP1B, MISP3, TRIM15, SACK1E, B3GNT3, FA2H, MUC13, LIPF, CALML4, TMEM150B, SPIRE2, EPN1, CENPV, BCL2L14, SEMA4G
